Gene list: RPF2
Species: Homo sapiens
Database: Harmonizome dataset Pathway Commons Protein-Protein Interactions
Description: ribosome production factor 2 homolog (S. cerevisiae).  (NCBI Entrez Gene Database, 84154)
Link: http://www.ncbi.nlm.nih.gov/gene/84154
Set type: interacting protein
Association: protein-protein associations from low-throughput or high-throughput protein-protein interaction data
Measurement: association by data aggregation

Genes (634):
SRSF10, PRKDC, IGF2BP1, COPG2, ACTR3, RRS1, PLRG1, SLC25A6, TUBB4B, CWC27, AP2A1, ALB, HNRNPD, GTF2I, GSN, PPIH, EDC4, SNRPC, IGF2BP3, NSMAF, LIN28B, RO60, MED1, RPS20, NOP2,
COPB2, RPS10, SNRPG, SMARCC2, TMEM160, TOP1, RBM43, FNIP1, PIK3C3, RCN2, CCDC106, ZFR, ARG1, SNRNP70, CPNE7, HSD17B10, RPS9, CCAR1, HNRNPA2B1, HNRNPH2, CNN1, RPL13AP3, PLOD1, GLA, GOLGA4,
BCAS2, NUP214, ATG2A, NOP56, KRT85, TUBB2A, RBM25, CWC15, RPL14, SSB, TUBB, PWP1, CPT1A, SLC7A6, RPS2, DNAJA1, NIPSNAP1, NCBP1, H2BC21, AKAP8, NRIP1, NUDT1, SCN1A, RUBCN, PSMC4,
KEAP1, MRPS22, NEDD4, CNN3, SMARCA5, SMARCB1, SYNGAP1, WDFY3, ENO1, H1-0, RMP64, GTPBP4, SYNCRIP, LARP7, XRCC6, THOC6, FARS2, SEC23B, FUS, NAT10, DDX5, TUBA1C, ARPC2, ATG7, HACD3,
RBM14, LGMN, IGF2BP2, TPI1, HSPH1, DDX24, POFUT2, FAM120A, RPL3, EEF1A1, HADHA, RPL18A, RPS8, RNMT, LLGL1, SNRPD3, MEPCE, CCT2, SNRPD2, DSP, NUDT16L1, CTSA, GNB3, BRIX1, XRN2,
GSTP1, MSH6, HSD17B4, DDX41, PURB, NAA38, DGAT2L7P, LGALS3BP, PRDX2, GYS2, NUP205, PDHB, RPL10, HSP90B1, MOV10, H4C6, SMC1A, RPL36, EXOSC2, RAB3GAP2, FLG, EXOSC9, EXOSC10, KYAT3, RFC5,
HSPA5, CPSF1, CGN, RPL27, RPS14, FBXO6, LRRC15, YWHAZ, PRKCZ, DKC1, RPL28, CDC5L, SLK, TCOF1, NIPSNAP2, KRT6C, DHX9, PRDX3, MED12, HNRNPA1, RPLP0, PRDX4, HNRNPR, PPA1, HCFC1,
HSPA8, ACTBL2, SF3B3, HADHB, RPS15A, RPL24, NEK9, TSR1, BRD8, PRKAG1, RPS27L, SERBP1, CTPS1, TRA2A, TIAL1, HNRNPK, MYBBP1A, RPLP1, ANAPC5, SND1, SEC23A, PRDX1, PRKRA, GTF3C5, ATG4B,
KATNAL2, RPS18, DDB1, SRSF7, RPL36AL, NIP7, NBPF8, RPL22, NCOA7, WDR82, UBC, RBM10, SIRT7, PRPF4, BAG4, DDX3X, SPTAN1, EIF5A, CDC16, RPS17, HSP90AB1, HDLBP, U2AF1, KRT24, CBS,
SRRM2, RBM39, ATP5F1A, WBP2, TNRC6B, EWSR1, MRPS2, KRT13, TUT1, MED23, HNRNPM, RBM28, RANBP6, HSPA4, RPL10L, ALDH3A2, GMPPA, EEF1G, NPM1, YAE1, HSPA9, RPL31, ENO2, TUBA4A, RPL7A,
DHX30, PTBP1, PTPRA, PABPC1, KRT5, RBMXL2, DUT, H1-4, HAT1, TIMM50, RNH1, EXOSC4, ZNF768, HSP90AA1, BECN1, MAP4, PABPC5, GTF3C4, SSR1, RRP12, RUBCNL, BICD1, PSME3, APP, SEC24A,
PRRC2C, HPRT1, HNRNPUL1, UVRAG, USP10, RPS16, PTCD3, HSPA1B, VPS33A, RPL19, HSPD1, HEATR4, YTHDC2, RPS4X, SF3B1, RPL17, EXOSC1, PCBP1, HNRNPU, SRSF2, CSTB, PCBD1, SNRPE, RALY, HNRNPH1,
PFN1, MRPS31, MTHFD1, ACACA, GAPDH, ESR2, HSPA1L, TSR2, DDX27, GPC4, TRIM24, RPS4Y1, CLTC, RCBTB1, TUFM, MIDEAS, PBRM1, PDXK, NUP88, CLCF1, CLASP2, DDX10, HNRNPC, SSBP1, YBX1,
HSPE1, PPP2R2B, SNRPD1, KHSRP, GYS1, U2AF2, H2BC13, KRT14, PUF60, GRSF1, WDR36, GABARAPL2, RRP1, RPS23, KRT16, RPL8, LSM2, MRPL44, RPL12, MYO1C, RPS24, RBM47, ATP1A2, KHDRBS1, HNRNPL,
TUBAL3, YWHAQ, LRRC59, BCKDHA, H2AZ2, AHCY, NUDT21, DDX6, DNTTIP1, RACK1, SEC24B, RPLP2, ACTB, RPL15, MED13, KRT10, G3BP1, RPL26L1, POLR1A, SLC25A3, SQSTM1, LSM4, STBD1, MATR3, IARS1,
LGR4, SDHA, ACTN3, MED16, ATG3, MTDH, MCM3, AMPD1, UIMC1, ZC3H4, SPRR1B, GYG1, MED17, PSMD1, SIN3A, LYAR, GIGYF1, ACTN1, MIF, KRT9, CPSF6, PES1, RPS3, RPS5, FMR1,
SRSF1, LAS1L, HNRNPDL, U2SURP, PELP1, PABPC3, MED27, CALR, HLA-B, RPL18, FLNC, KRT2, UBA52, TGFBRAP1, ILF3, MED4, MYL6, TOGARAM1, WDR18, NXF1, TFG, MRPS5, RPS6, PDIA6, ZNF510,
GAR1, AKAP9, PRH2, GFAP, PRPF3, ZC3HAV1L, MRPL45, PRPH, ANKFY1, C8orf33, EEF1A2, EEF2, PREPL, PABPC1L, PSMB1, MYO3B, SNRNP200, PRPF6, RPL32, RSL1D1, MED14, RPS11, EIF3B, NKRF, NAP1L1,
ESR1, MRPS15, IPO5, KRT33B, RPL29, SSR4, LONP1, NUP62, SEC24C, RMDN3, FTSJ3, DAZAP1, CMSS1, GRWD1, FASN, GSPT1, HSPA7, KCNH2, PPP2R1A, FLCN, GSK3B, IQGAP2, UBAP2, PROSER2, HP1BP3,
DHX15, HSPA6, HR, EFTUD2, GNL3, DLGAP4, LRRC1, RPS26, HNRNPAB, FIP1L1, H1-2, RRP15, ILF2, XRCC5, DNAAF4, RPL10A, KRT75, RRBP1, PKP3, HNRNPH3, RPL23, MRPS27, RPL11, SF3A1, GTF3C1,
MDH2, HCFC2, YBX3, ASB2, WDR77, CTTN, EEF1B2, CUL3, RPL4, C18orf32, PIK3R4, SNRPA, KRI1, TCP1, ELAVL1, SUMO1, MTREX, DDX21, EIF6, GPC6, PRPF31, TIA1, SRSF3, TEFM, NUP210,
HTATSF1, RPL23A, RNF2, RPL7L1, DDX50, DHX57, TBC1D15, COA6, RPL22L1, RPS7, EIF4A1, FRG1, YTHDF2, LAD1, TUBB1, CBR3, OTUD6B, RB1CC1, FAU, GNL2, RPL3L, RPL21, KRT1, SLC25A5, CLPB,
AIFM1, CHD4, HNRNPA3, ATXN2L, RPL5, LSM7, FBL, SIPA1L2, RPS25, RPL7, SNRPB, PRKCI, SMTN, VPS18, TEX10, RPL37A, RPL6, PRPF19, RTCB, HNRNPA0, MTA2, CTNNB1, WDR62, SRBD1, YWHAE,
NUCLEOLIN, GOLGA3, COXFA4, PRKAA1, SFPQ, SDHB, PPIA, PPP1CC, ATP5F1B, TRAP1, RPL13, SRSF5, EPB41L5, DDX1, DDX39A, H1-10, AGL, SEM1, TAF15, LSM6, RBBP4, SMN2, UNC80, HSP90AA2P, TXN,
FLNB, G3BP2, ASCC3, HNRNPF, MED24, CAD, RPL30, HSDL2, DDX17, MRPS9, RPS13, PYM1, CHM, VIM, DDX47, DAP3, C1QBP, H2AC4, DNAJC10, ACAD11, KBTBD6, CKB, GABARAP, CLTCL1, MPP2,
MRPS21, KRT71, NUFIP2, LARP1, PABPC4, NCOA3, MYLK2, SART3, PPP2CA
